Acute non lymphoblastic leukemia
Homo sapiens, Enrichr library Rare Diseases AutoRIF ARCHS4 Predictions

Set type: genes associated with a disease
Resource: https://amp.pharm.mssm.edu/geneshot/

Genes (200):
ABCA7 ABCC1 ACIN1 ACTR2 ADAR ADCY7 AKAP17A AKNA ANAPC2 AP5B1 APBB1IP ARAP1 ARHGAP27 ARHGAP30 ARHGAP4 ARHGAP45 ARHGEF1 ARHGEF18 ARHGEF2 ATP2A3 ATXN2L ATXN7L3 BAZ2A BTK CARMIL2
CCAR2 CCDC88C CHST11 CLASRP CLCN7 CMTR1 CNOT1 CNOT3 CORO1A CPSF7 CRTC2 CSK CSNK1G2 CYTH1 DCAF15 DDX17 DENND4B DIAPH1 DNM2 DOCK2 DOCK8 DOK3 DOT1L EHBP1L1 ELF4
ELL EML3 FAM53B FBRS FERMT3 FMNL1 FNBP1 GAK GATAD2A GMIP GNAI2 GRK2 GRK6 HCFC1 HCLS1 HDAC7 HIRA HNRNPL HNRNPUL1 HTT IGF2R IKZF1 IL17RA IL4R INPP5D
IRF5 ISY1-RAB43 KDM2A KDM5C KHNYN KLF13 KMT2B LAPTM5 LCP1 LDB1 LENG8 LGALS9 LMNB1 LRCH4 LYN MACROH2A1 MAN2B1 MAPKAPK2 MBNL1 MCL1 MED12 MGAT1 MLLT6 MOGS MSN
MTA2 MYH9 MYO1G MYO9B NADK NBEAL2 NCKAP1L NDOR1 NFKB2 NLRC5 NOP53 NOP9 NRROS NUP153 NUP210 OGFR PACS1 PARVG PBX2 PHRF1 PIK3AP1 PIK3CD PIK3CG PIK3R5 PKN1
PLCB2 POM121 PPP1R18 PPP1R9B PPP6R1 PRKCD PRMT2IP PRRC2A PTBP1 PTK2B PTPN6 RAB35 RAPGEF1 RASAL3 RASGRP2 RASSF5 RAVER1 RELB RELT REXO1 RIN3 RNF169 RP11-488L18.4 RPS6KA1 SART1
SASH3 SBNO2 SEPTIN9 SF1 SH3BP1 SIPA1 SMAP2 SMCR8 SP1 SPN SRCAP SRRM2 STAT5A STAT5B STAT6 STK40 STXBP2 SUN2 SUPT6H SYK SYMPK SZRD1 TATDN2 TBC1D2B TCIRG1
TEP1 TGFB1 THEMIS2 TLN1 TMC6 TMC8 TMEM259 TNIP1 TRAPPC10 TRIM25 TRRAP TTC7A TYK2 U2AF2 UBR4 UBTF UNC13D UPF1 VASP WAS WDR81 WIPF1 XAB2 XPO6 ZNF592
